# PMC7414858-41467 2020 17405 MOESM7 ESM.xlsx-CIT Gene To protein-Table With The Results Of The CIT Test For Genes And Proteins Under Shared SNP Control For The Gene Parent Model CIT

Organism: Homo sapiens
Source: Enrichr library Rummagene kinases
Set type: gene sets mined from supplementary tables of open-access papers
Resource: https://rummagene.com/

Genes (35):
AGL, HIBCH, FDXR, ALAD, NSF, GSTT2, LY6H, ACADS, CA4, GSTM1, GSDME, ALDH7A1, PDIA4, S100A13, CAPG, ALDH4A1, PFAS, GSTM5, AGT, ALDH9A1, FAM162A, SRR, EPHX2, NAXE, GSTM3,
PEPD, ASRGL1, BPHL, GSTT2B, NIT2, GGCT, CAB39L, CRYZ, SFXN3, TXNRD2

Study: PMC7414858
